complex cortical dysplasia with other brain malformations 14B
Danio rerio, Alliance of Genome Resources disease annotations

A complex cortical dysplasia with other brain malformations that is characterized by strikingly restricted polymicrogyria limited to the cortex surrounding the Sylvian fissure and that has material basis in homozygous deletion of one 15-bp tandem repeat in a regulatory region of exon 1m of the ADGRG1 gene on chromosome 16q21.

Identifier: DOID:0080924
Synonyms: bilateral perisylvian polymicrogyria; bilateral perisylvian polymicrogyria with autosomal recessive inheritance; BPP; BPPR; BPPX; CBPS
Parent terms: is a autosomal recessive disease; is a polymicrogyria; is a complex cortical dysplasia with other brain malformations; is a intellectual disability; is a syndrome; is a Multiple Abnormalities
Evidence codes: IEA electronic annotation

Associated genes (1):
- adgrg1 (adhesion G protein-coupled receptor G1): implicated via orthology, IEA based on ADGRG1 (Hsa)
